Organism: Mus musculus
Source: Mouse Genome Informatics, Mammalian Phenotype annotations of single-gene genotypes

Genes whose perturbation gives this phenotype (12):
- Atmin (ATM interactor): Atmin<gpg6>/Atmin<gpg6> PMID:25294941
- Dync2li1 (dynein cytoplasmic 2 light intermediate chain 1): Dync2li1<tm1Aar>/Dync2li1<tm1Aar> PMID:15371312
- Ift122 (intraflagellar transport 122): Mbd4/Ift122<tm1Abc>/Ift122<+> PMID:19000668
- Ift38 (intraflagellar transport 38): Cluap1<tm1.2Hmd>/Cluap1<tm1.2Hmd> PMID:23742838
- Mbd4 (methyl-CpG binding domain protein 4): Mbd4/Ift122<tm1Abc>/Mbd4<+> PMID:19000668
- Dynll1 (dynein light chain LC8-type 1): Dynll1<Gt(EUCE0287d04)Hmgu>/Dynll1<Gt(EUCE0287d04)Hmgu> PMID:25294941
- Noto (notochord homeobox): Noto<tm1Gos>/Noto<tm1Gos> PMID:22357932
- Intu (inturned planar cell polarity protein): Intu<tm1.2Aliu>/Intu<tm1.2Aliu> PMID:20067783; Intu<dtm>/Intu<dtm> PMID:25774014
- Foxj1 (forkhead box J1): Foxj1<tm1Slb>/Foxj1<tm1Slb> PMID:22357932
- Lztfl1 (leucine zipper transcription factor-like 1): Lztfl1<tm1.3Zpl>/Lztfl1<tm1.3Zpl> PMID:30423168
- B9d1 (B9 protein domain 1): B9d1<tm1a(EUCOMM)Wtsi>/B9d1<tm1a(EUCOMM)Wtsi> PMID:21763481
- Mks1 (MKS transition zone complex subunit 1): Mks1<hlb614>/Mks1<hlb614> PMID:21045211

Phenotype: decreased embryonic cilium length
reduced length of the cilia of the mouse embryo found on the cells of the embryonic node
Identifier: MP:0011998
Synonyms: decreased embryonic cilia length; short embryonic cilia; stubby embryonic cilia
Parent terms: is a abnormal motile primary cilium morphology
